regulation of double-strand break repair via nonhomologous end joining
Xenopus laevis, Gene Ontology annotations

Any process that modulates the frequency, rate or extent of double-strand break repair via nonhomologous end joining.

Identifier: GO:2001032
Synonyms: regulation of NHEJ
Parent terms: is a regulation of double-strand break repair
Regulates: regulates double-strand break repair via nonhomologous end joining
Child terms with annotated genes: negative regulation of double-strand break repair via nonhomologous end joining (1); positive regulation of double-strand break repair via nonhomologous end joining (3)
Aspect: biological process
Evidence codes: IDA direct assay

Genes annotated directly (1):
- fbxl19.S (F-box and leucine-rich repeat protein 19 S homeolog): acts upstream of or within, IDA PMID:23324393

Further genes annotated to more specific terms (4):
- kmt5b.L (lysine methyltransferase 5B L homeolog)
- kmt5b.S (lysine methyltransferase 5B S homeolog)
- kmt5c.L (lysine (K)-specific methyltransferase 5C L homeolog)
- mre11.L (MRE11 homolog, double strand break repair nuclease L homeolog)
